# sarcoidosis downregulated

Organism: Homo sapiens
Source: miEAA, Published Diseases mature

microRNAs (138):
hsa-miR-363-3p, hsa-miR-27b-5p, hsa-miR-1225-3p, hsa-miR-542-5p, hsa-miR-188-3p, hsa-miR-486-3p, hsa-miR-1912-3p, hsa-miR-646, hsa-miR-604, hsa-miR-101-3p, hsa-miR-148b-3p, hsa-miR-130a-3p, hsa-miR-210-3p, hsa-miR-221-3p, hsa-miR-15a-5p, hsa-miR-940, hsa-miR-887-3p, hsa-miR-16-5p, hsa-miR-26a-5p, hsa-miR-33b-3p, hsa-miR-18b-5p, hsa-miR-1203, hsa-miR-455-3p, hsa-miR-9-3p, hsa-miR-196a-3p,
hsa-miR-93-5p, hsa-miR-488-5p, hsa-miR-1226-5p, hsa-miR-182-5p, hsa-miR-155-5p, hsa-miR-222-3p, hsa-miR-934, hsa-miR-20b-5p, hsa-miR-124-5p, hsa-miR-183-5p, hsa-let-7e-5p, hsa-miR-146b-5p, hsa-miR-590-5p, hsa-miR-523-5p, hsa-miR-374b-5p, hsa-miR-24-2-5p, hsa-miR-744-5p, hsa-miR-17-5p, hsa-miR-15b-5p, hsa-miR-1184, hsa-miR-1301-3p, hsa-miR-660-5p, hsa-miR-144-3p, hsa-miR-1289, hsa-miR-509-3-5p,
hsa-miR-199b-3p, hsa-miR-96-5p, hsa-miR-1271-5p, hsa-let-7g-3p, hsa-miR-367-5p, hsa-miR-1202, hsa-miR-505-5p, hsa-miR-298, hsa-miR-138-1-3p, hsa-miR-301a-3p, hsa-miR-152-3p, hsa-miR-1911-3p, hsa-miR-588, hsa-miR-409-5p, hsa-miR-28-5p, hsa-miR-657, hsa-miR-27b-3p, hsa-miR-20a-5p, hsa-miR-181a-3p, hsa-miR-32-5p, hsa-miR-106a-5p, hsa-miR-654-5p, hsa-miR-33a-5p, hsa-miR-1272, hsa-miR-1286,
hsa-miR-103a-3p, hsa-miR-1228-3p, hsa-miR-338-3p, hsa-miR-143-3p, hsa-miR-132-3p, hsa-miR-454-3p, hsa-miR-541-3p, hsa-miR-148a-3p, hsa-miR-126-3p, hsa-miR-650, hsa-miR-187-5p, hsa-let-7i-3p, hsa-miR-922, hsa-let-7a-5p, hsa-miR-18a-5p, hsa-let-7i-5p, hsa-miR-27a-3p, hsa-miR-144-5p, hsa-miR-1914-3p, hsa-miR-107, hsa-miR-15a-3p, hsa-miR-143-5p, hsa-miR-525-5p, hsa-miR-208a-3p, hsa-miR-26b-5p,
hsa-miR-217-5p, hsa-miR-151a-5p, hsa-miR-612, hsa-miR-595, hsa-miR-342-5p, hsa-let-7g-5p, hsa-miR-106b-5p, hsa-miR-223-5p, hsa-miR-628-3p, hsa-miR-610, hsa-miR-96-3p, hsa-miR-634, hsa-miR-1183, hsa-miR-503-5p, hsa-miR-518c-3p, hsa-miR-515-5p, hsa-miR-374a-5p, hsa-miR-424-5p, hsa-miR-195-5p, hsa-miR-631, hsa-miR-24-3p, hsa-miR-575, hsa-let-7f-5p, hsa-miR-1295a, hsa-miR-199a-3p,
hsa-miR-380-5p, hsa-miR-532-5p, hsa-miR-139-3p, hsa-miR-664a-5p, hsa-miR-17-3p, hsa-miR-452-3p, hsa-miR-21-5p, hsa-miR-1291, hsa-miR-517-5p, hsa-miR-31-5p, hsa-let-7d-5p, hsa-miR-219a-5p, hsa-miR-192-3p
